# sulfonylurea receptor activity

Organism: Homo sapiens
Source: Gene Ontology annotations
Aspect: molecular function
Evidence codes: IEA electronic annotation; ISS sequence or structural similarity

Combining with sulfonylurea, and transmitting the signal from one side of the membrane to the other to initiate a change in cell activity.

Genes annotated directly (2):
- ABCC9 (ATP binding cassette subfamily C member 9): enables, IEA; ISS
- ABCC8 (ATP binding cassette subfamily C member 8): enables, IEA

Identifier: GO:0008281
Synonyms: sulphonylurea receptor activity
Parent terms: is a transmembrane signaling receptor activity
